Macrocephaly
Homo sapiens, Harmonizome dataset ClinVar Gene-Phenotype Associations 2025

Occipitofrontal (head) circumference greater than 97th centile compared to appropriate, age matched, sex-matched normal standards. Alternatively, a apparently increased size of the cranium. (Human Phenotype Ontology, HP_0000256)

Link: http://www.omim.org/entry/618918
Set type: phenotype
Association: gene-phenotype associations by crowd-sourced curation
Measurement: genetic association by literature curation

Genes (12):
- AKT3 (AKT serine/threonine kinase 3)
- GLI3 (GLI family zinc finger 3)
- HERC1 (HECT and RLD domain containing E3 ubiquitin protein ligase family member 1)
- MAP1B (microtubule associated protein 1B)
- MAPK1 (mitogen-activated protein kinase 1)
- MLC1 (modulator of VRAC current 1)
- MTOR (mechanistic target of rapamycin kinase)
- NFIB (nuclear factor I B)
- PIK3CA (phosphatidylinositol-4,5-bisphosphate 3-kinase catalytic subunit alpha)
- PTEN (phosphatase and tensin homolog)
- RTN4IP1 (reticulon 4 interacting protein 1)
- ZBTB7A (zinc finger and BTB domain containing 7A)
